# myopia

Organism: Homo sapiens
Source: Enrichr library OMIM Disease
Set type: genes associated with a disease
Resource: http://www.omim.org/downloads

Genes (15):
- MYP4 (myopia 4 (high grade, autosomal dominant))
- MYP15 (myopia 15)
- MYP11 (myopia 11 (high grade, autosomal dominant))
- MYP12 (myopia 12 (high grade, autosomal dominant))
- MYP5 (myopia 5 (high grade, autosomal dominant))
- MYP16 (myopia 16)
- MYP1 (myopia 1 (X-linked))
- MYP7 (myopia 7)
- MYP9 (myopia 9)
- MYP2 (myopia 2 (high grade, autosomal dominant))
- COL2A1 (collagen type II alpha 1 chain)
- MYP10 (myopia 10)
- SCO2 (synthesis of cytochrome C oxidase 2)
- MYP3 (myopia 3 (high grade, autosomal dominant))
- MYP8 (myopia 8)
